Organism: Homo sapiens
Source: miEAA, miRPathDB GO Cellular component mature

microRNAs (1):
- hsa-miR-16-5p

microRNA set: integral component of mitochondrial inner membrane
